# cleft lip with or without cleft palate

Organism: Homo sapiens
Source: GenCC gene-disease validity submissions

Genes (1):
- ARHGAP29 (Rho GTPase activating protein 29): definitive (autosomal dominant, Illumina) PMID:23008150 PMID:25704602

Identifier: MONDO:0016034
